Organism: Sus scrofa
Source: Gene Ontology annotations
Aspect: biological process
Evidence codes: IBA biological aspect of ancestor; IEA electronic annotation

Genes annotated directly (3):
- AKAP9 (A-kinase anchoring protein 9): involved in, IBA; IEA
- GPSM2 (G protein signaling modulator 2): involved in, IEA
- TBCCD1 (TBCC domain containing 1): involved in, IBA; IEA

GO term: maintenance of centrosome location
Any process in which a centrosome is maintained in a specific location within a cell and prevented from moving elsewhere.
Identifier: GO:0051661
Parent terms: is a centrosome localization; is a maintenance of organelle location
